Ephedra
Homo sapiens, Harmonizome dataset DrugBank Drug Targets

Link: http://www.drugbank.ca/drugs/DB01363
Set type: drug
Association: protein-drug associations by manual literature curation
Measurement: association by literature curation

Genes (13):
- SLC18A2 (solute carrier family 18 member A2)
- SLC6A4 (solute carrier family 6 member 4)
- ADRA2B (adrenoceptor alpha 2B)
- SLC6A2 (solute carrier family 6 member 2)
- MAOA (monoamine oxidase A)
- ADRA2A (adrenoceptor alpha 2A)
- ADRB2 (adrenoceptor beta 2)
- MAOB (monoamine oxidase B)
- ADRB1 (adrenoceptor beta 1)
- ADRB3 (adrenoceptor beta 3)
- SLC18A1 (solute carrier family 18 member A1)
- SLC6A3 (solute carrier family 6 member 3)
- ADRA2C (adrenoceptor alpha 2C)
